Organism: Homo sapiens
Source: Gene Ontology annotations
Aspect: biological process
Evidence codes: IEA electronic annotation; IMP mutant phenotype

Genes annotated directly (2):
- SPTBN1 (spectrin beta, non-erythrocytic 1): involved in, IMP PMID:34211179; IEA
- TIGD5 (tigger transposable element derived 5): involved in, IEA

GO term: central nervous system formation
The process that gives rise to the central nervous system. This process pertains to the initial formation of a structure from unspecified parts. The central nervous system is the core nervous system that serves an integrating and coordinating function. In vertebrates it consists of the brain, spinal cord and spinal nerves. In those invertebrates with a central nervous system it typically consists of a brain, cerebral ganglia and a nerve cord.
Identifier: GO:0021556
Parent terms: is a anatomical structure formation involved in morphogenesis; part of central nervous system morphogenesis
